cataract 14 multiple types
Rattus norvegicus, Rat Genome Database disease ontology annotations

A cataract that has material basis in heterozygous mutation in the gene encoding gap junction protein alpha-3 (GJA3) on chromosome 13q12.

Identifier: DOID:0110253
Synonyms: CAE3; CTRCT14; GJA3-RELATED DISORDER
Parent terms: is a autosomal dominant disease; is a cataract
Evidence codes: ISO sequence orthology; ISS sequence or structural similarity

Genes annotated directly (1):
- Gja3 (gap junction protein, alpha 3): ISO from CTD; ISO from OMIM; ISO from ClinVar PMID:10205266; 1 more
